Disease: Vascular System Injuries
Species: Homo sapiens
Database: Comparative Toxicogenomics Database
Identifier: MESH:D057772

Marker or mechanism genes (9):
- BDKRB2 (bradykinin receptor B2): PMID 16982965
- SPP1 (secreted phosphoprotein 1): PMID 11868353
- BDKRB1 (bradykinin receptor B1): PMID 16982965
- S1PR1 (sphingosine-1-phosphate receptor 1): PMID 29609002
- TNF (tumor necrosis factor): PMID 19234301
- AGTR1 (angiotensin II receptor type 1): PMID 16982965
- AGTR2 (angiotensin II receptor type 2): PMID 16982965
- ACE (angiotensin I converting enzyme): PMID 19258495
- ATP7A (ATPase copper transporting alpha): PMID 20671235

Therapeutic target genes (2):
- HMOX1 (heme oxygenase 1): PMID 19234301
- NFE2L2 (NFE2 like bZIP transcription factor 2): PMID 19234301
